Organism: Mus musculus
Source: Alliance of Genome Resources disease annotations
Evidence codes: IEA electronic annotation

Associated genes (1):
- Orc1 (origin recognition complex, subunit 1): implicated via orthology, IEA based on ORC1 (Hsa)

Disease: Meier-Gorlin syndrome 1
A Meier-Gorlin syndrome that has material basis in homozygous or compound heterozygous mutation in the ORC1 gene on chromosome 1p32.
Identifier: DOID:0080512
Synonyms: MGORS1; ORC1-related condition
Parent terms: is a autosomal recessive disease; is a Meier-Gorlin syndrome
